Organism: Sus scrofa
Source: Gene Ontology annotations
Aspect: molecular function
Evidence codes: IBA biological aspect of ancestor; IEA electronic annotation

Genes annotated directly (1):
- NAT10 (N-acetyltransferase 10): enables, IBA; IEA

GO term: 18S rRNA cytidine N-acetyltransferase activity
Catalysis of the reaction: a cytidine in 18S rRNA + acetyl-CoA + ATP + H2O = an N(4)-acetylcytidine in 18S rRNA + ADP + phosphate + CoA + H+.
Identifier: GO:1990883
Parent terms: is a N-acetyltransferase activity; is a catalytic activity, acting on a rRNA
